# MLLT4

Organism: Homo sapiens
Source: miEAA, NPInter mature

microRNAs (81):
- hsa-miR-103a-2-5p
- hsa-miR-1179
- hsa-miR-1236-3p
- hsa-miR-1283
- hsa-miR-1294
- hsa-miR-130a-3p
- hsa-miR-136-3p
- hsa-miR-139-3p
- hsa-miR-142-3p
- hsa-miR-148b-3p
- hsa-miR-155-3p
- hsa-miR-15b-5p
- hsa-miR-185-3p
- hsa-miR-186-3p
- hsa-miR-188-3p
- hsa-miR-18a-3p
- hsa-miR-1913
- hsa-miR-194-5p
- hsa-miR-196a-3p
- hsa-miR-196b-3p
- hsa-miR-1972
- hsa-miR-1976
- hsa-miR-200c-3p
- hsa-miR-2115-3p
- hsa-miR-2116-3p
- hsa-miR-224-3p
- hsa-miR-23a-3p
- hsa-miR-23b-3p
- hsa-miR-23c
- hsa-miR-297
- hsa-miR-299-3p
- hsa-miR-301a-3p
- hsa-miR-301b-3p
- hsa-miR-302c-3p
- hsa-miR-3065-3p
- hsa-miR-3115
- hsa-miR-3143
- hsa-miR-3155a
- hsa-miR-320e
- hsa-miR-324-3p
- hsa-miR-338-3p
- hsa-miR-346
- hsa-miR-34b-3p
- hsa-miR-34c-3p
- hsa-miR-377-3p
- hsa-miR-409-3p
- hsa-miR-421
- hsa-miR-425-3p
- hsa-miR-4257
- hsa-miR-4328
- hsa-miR-466
- hsa-miR-487a-3p
- hsa-miR-493-3p
- hsa-miR-498-5p
- hsa-miR-500a-3p
- hsa-miR-502-3p
- hsa-miR-510-5p
- hsa-miR-514a-3p
- hsa-miR-514b-3p
- hsa-miR-520d-5p
- hsa-miR-520f-3p
- hsa-miR-541-3p
- hsa-miR-543
- hsa-miR-548m
- hsa-miR-548o-3p
- hsa-miR-548s
- hsa-miR-548x-3p
- hsa-miR-550a-3p
- hsa-miR-570-3p
- hsa-miR-581
- hsa-miR-582-3p
- hsa-miR-624-3p
- hsa-miR-628-3p
- hsa-miR-653-5p
- hsa-miR-654-3p
- hsa-miR-708-3p
- hsa-miR-711
- hsa-miR-888-3p
- hsa-miR-938
- hsa-miR-96-3p
- hsa-miR-98-5p
